SM1R.p
Caenorhabditis elegans, Alliance of Genome Resources curated wild-type expression

post-embryonic cell of pedigree SM1R.p

Identifier: WBbt:0007305
Parent terms: is a post-embryonic cell

Genes expressed here (1):
- dig-1 (Mesocentin): (Nematoda Life Stage, in situ reporter) PMID:16887823
